Organism: Pseudomonas aeruginosa PAO1
Source: Gene Ontology annotations
Aspect: molecular function
Evidence codes: IEA electronic annotation

Genes annotated directly (1):
- ispG: enables, IEA

GO term: 4-hydroxy-3-methylbut-2-enyl-diphosphate synthase activity (flavodoxin)
Catalysis of the reaction: (2E)-4-hydroxy-3-methylbut-2-enyl diphosphate + 2 H+ + H2O + oxidized [flavodoxin] = 2-C-methyl-D-erythritol 2,4-cyclic diphosphate + reduced [flavodoxin].
Identifier: GO:0141197
Parent terms: is a oxidoreductase activity, acting on CH or CH2 groups, with an iron-sulfur protein as acceptor
